# paternal

Organism: Homo sapiens
Source: Harmonizome dataset GeneRIF Biological Term Annotations
Set type: biological term
Association: gene-biological term associations from literature-supported statements describing functions of genes
Measurement: association by literature curation

Genes (102):
- CGB5 (chorionic gonadotropin subunit beta 5)
- GRB10 (growth factor receptor bound protein 10)
- SLC6A3 (solute carrier family 6 member 3)
- SLC67A1-AS (SLC67A1 antisense RNA)
- IL10 (interleukin 10)
- BAP1 (BRCA1 associated deubiquitinase 1)
- SNORD115-1 (small nucleolar RNA, C/D box 115-1)
- MTHFR (methylenetetrahydrofolate reductase)
- KCNK9 (potassium two pore domain channel subfamily K member 9)
- L1TD1 (LINE1 type transposase domain containing 1)
- TPH2 (tryptophan hydroxylase 2)
- CD46 (CD46 molecule)
- PWRN1 (Prader-Willi region non-protein coding RNA 1)
- BRCA2 (BRCA2 DNA repair associated)
- TWIST1 (twist family bHLH transcription factor 1)
- SLC2A10 (solute carrier family 2 member 10)
- MEST (mesoderm specific transcript)
- MKRN3 (makorin ring finger protein 3)
- FKRP (fukutin related protein)
- COX4I1 (cytochrome c oxidase subunit 4I1)
- SCN1A (sodium voltage-gated channel alpha subunit 1)
- ADAM33 (ADAM metallopeptidase domain 33)
- TFPI2 (tissue factor pathway inhibitor 2)
- IFNG (interferon gamma)
- GSTT1 (glutathione S-transferase theta 1)
- COL1A1 (collagen type I alpha 1 chain)
- STAT6 (signal transducer and activator of transcription 6)
- CRYBG1 (crystallin beta-gamma domain containing 1)
- SGCA (sarcoglycan alpha)
- SEPTIN9 (septin 9)
- KDR (kinase insert domain receptor)
- ZDBF2 (zinc finger DBF-type containing 2)
- SMN1 (survival of motor neuron 1, telomeric)
- PAX6 (paired box 6)
- NOD2 (nucleotide binding oligomerization domain containing 2)
- DNMT1 (DNA methyltransferase 1)
- DMPK (DM1 protein kinase)
- PPP1R26P1 (protein phosphatase 1 regulatory subunit 26 pseudogene 1)
- CUL7 (cullin 7)
- WT1 (WT1 transcription factor)
- TP63 (tumor protein p63)
- SNORD116-19 (small nucleolar RNA, C/D box 116-19)
- ABCC8 (ATP binding cassette subfamily C member 8)
- H19 (H19 imprinted maternally expressed transcript)
- NDN (necdin, MAGE family member)
- DRD5 (dopamine receptor D5)
- GP1BA (glycoprotein Ib platelet subunit alpha)
- ELANE (elastase, neutrophil expressed)
- HYMAI (hydatidiform mole associated and imprinted)
- TPO (thyroid peroxidase)
- BRCA1 (BRCA1 DNA repair associated)
- MIR370 (microRNA 370)
- MIR516A1 (microRNA 516a-1)
- FMR1 (fragile X messenger ribonucleoprotein 1)
- ADAM12 (ADAM metallopeptidase domain 12)
- SNRPN (small nuclear ribonucleoprotein polypeptide N)
- TP53 (tumor protein p53)
- LMNA (lamin A/C)
- CD200 (CD200 molecule)
- SNAP25 (synaptosome associated protein 25)
- TAT (tyrosine aminotransferase)
- GHRL (ghrelin and obestatin prepropeptide)
- PMM2 (phosphomannomutase 2)
- GNAS-AS1 (GNAS antisense RNA 1)
- FGFR3 (fibroblast growth factor receptor 3)
- COPG2IT1 (COPG2 imprinted transcript 1)
- PLAGL1 (PLAG1 like zinc finger 1)
- MIR516A2 (microRNA 516a-2)
- WT1-AS (WT1 antisense RNA)
- TBP (TATA-box binding protein)
- DLGAP2 (DLG associated protein 2)
- KCNQ1OT1 (KCNQ1 opposite strand/antisense transcript 1)
- DLK1 (delta like non-canonical Notch ligand 1)
- RPE65 (retinoid isomerohydrolase RPE65)
- HLA-G (major histocompatibility complex, class I, G)
- CTLA4 (cytotoxic T-lymphocyte associated protein 4)
- ZIM2 (zinc finger imprinted 2)
- HRAS (HRas proto-oncogene, GTPase)
- MECP2 (methyl-CpG binding protein 2)
- GSTM1 (glutathione S-transferase mu 1)
- MIR487B (microRNA 487b)
- MEG3 (maternally expressed 3)
- CTCFL (CCCTC-binding factor like)
- HTT (huntingtin)
- GNAS (GNAS complex locus)
- TRPM5 (transient receptor potential cation channel subfamily M member 5)
- SGCE (sarcoglycan epsilon)
- PEG10 (paternally expressed 10)
- IGF2 (insulin like growth factor 2)
- MESTIT1 (MEST intronic transcript 1, antisense RNA)
- SDHD (succinate dehydrogenase complex subunit D)
- MERTK (MER proto-oncogene, tyrosine kinase)
- NPAP1 (nuclear pore associated protein 1)
- PEG3 (paternally expressed 3)
- SACS (sacsin molecular chaperone)
- DIRAS3 (DIRAS family GTPase 3)
- PEG3-AS1 (PEG3 antisense RNA 1)
- RB1 (RB transcriptional corepressor 1)
- MAGEL2 (MAGE family member L2)
- F5 (coagulation factor V)
- FOXP2 (forkhead box P2)
- RELN (reelin)
